Bone marrow_CT2_CD56 bright Natural Killer
Homo sapiens, Harmonizome dataset HuBMAP ASCT+B Annotations

Link: http://purl.obolibrary.org/obo/CL_0000938
Set type: cell type
Association: gene-cell type associations from curated genetic association studies
Measurement: association by various assays and literature curation

Genes (9):
- CST7 (cystatin F)
- KRT20 (keratin 20)
- XCL1 (X-C motif chemokine ligand 1)
- FCGR3B (Fc gamma receptor IIIb)
- KLRB1 (killer cell lectin like receptor B1)
- CLIC3 (CLIC family member 3)
- NCAM1 (neural cell adhesion molecule 1)
- CD19 (CD19 molecule)
- GZMK (granzyme K)
